Organism: Xenopus laevis
Source: Xenbase phenotype annotations

Genes whose perturbation gives this phenotype (5):
- lrp2.L (LDL receptor related protein 2 L homeolog): morpholino injection PMID:33500317; CRISPR PMID:33500317
- pqbp1.L (polyglutamine binding protein 1 L homeolog): morpholino injection PMID:25209246
- pqbp1.S (polyglutamine binding protein 1 S homeolog): morpholino injection PMID:25209246
- wbp11.L (WW domain binding protein 11 L homeolog): morpholino injection PMID:25209246
- wbp11.S (WW domain binding protein 11 S homeolog): morpholino injection PMID:25209246

Phenotype: abnormal neural fold morphology
Any unspecified morphological anomaly of the neural fold, such as, for example, abnormal shape or colour.
Identifier: XPO:0102309
Synonyms: abnormal morphology of neural fold
